Organism: Homo sapiens
Source: Harmonizome dataset GeneRIF Biological Term Annotations
Set type: biological term
Association: gene-biological term associations from literature-supported statements describing functions of genes
Measurement: association by literature curation

Genes (46):
ADORA1, AKT1, APEX1, ATP7A, CCN3, CCR5, CNN1, CORT, CREG1, DUSP1, ECE1, EDN1, EDNRA, EDNRB, EPO, FGF2, FKBP1A, FOXO3, IGF1, IGF1R, KCNA3, LEP, MAPK14, MIF, MIR195,
MIR21, MIR663A, MIR92A2, NR4A3, OLR1, PAPPA, PPARD, PRKCA, PTEN, PTGIS, PTGS2, SELE, SERPINF1, SPRY2, STIM1, TGFB1, TNFAIP3, USP5, VASH1, VASN, VEGFA

Gene list: neointimal
